Organism: Homo sapiens
Source: Enrichr library ARCHS4 TFs Coexp
Set type: genes whose expression correlates most with the named gene across public RNA-seq samples
Resource: http://amp.pharm.mssm.edu/archs4

Genes (299):
ABCC9, ABHD12B, ABRA, AC013461.1, AC096949.1, ACTA1, ACTN2, ACTN3, ADAMTS9, ADGRA3, ADPRHL1, ADSS1, AGBL1, AGL, ALDH7A1, ALPK3, ALX4, AMOTL1, AMOTL2, AMPD1, ANKRD2, ANKRD23, APOBEC2, ART1, ART3,
ASB10, ASB11, ASB2, ASB5, ATP1B4, ATP2A1, ATP2A2, BAG2, BMPR1A, BRIP1, BTBD1, C10orf71, CA3, CACNA1S, CACNG1, CACNG6, CAND2, CAPN3, CASQ1, CAV3, CDC50B, CDYL, CFL2, CH17-472G23.4, CHORDC1,
CIMIP2B, CKM, CKMT2, CMYA5, COQ8A, CORO6, COX6A2, COX7A1, CSE1L, CSRP3, CTNNAL1, DAG1, DCAF6, DDIT4L, DEPDC1, DESI2, DHRS7C, DKK2, DMD, DNAH3, DOCK1, DPPA4, DUSP13B, DUSP29, ECPAS,
EDNRA, ENO3, ESRP1, EYA4, FBP2, FBXO32, FBXO40, FERMT2, FHIP1A, FHL1, FHL3, FITM1, FLNC, FXR1, FYCO1, FZD7, G3BP1, GGCX, GNPNAT1, GPR176, GPX8, GRHL2, GTF3C4, GULP1, HECTD1,
HHLA1, HJV, HOXC10, HOXD1, HOXD10, HSP90AB1, HSPB8, HSPD1, IARS1, ICMT, IDI2, IGF2BP3, IPO5, IPO7, IRS1, JPH1, JPH2, JPT2, KBTBD12, KCNJ12, KCNS3, KIAA1217, KIF13A, KIF1C, KIF23,
KLHL31, KLHL38, KLHL40, KLHL41, KPNA4, KTN1, L1TD1, LDB3, LDLRAD1, LIN28A, LMOD2, LRPPRC, LRRC14B, LRRC2, LRRC20, LRRC30, LRRC39, LUZP2, MB, MEOX2, MSS51, MYADML2, MYBPC1, MYBPC2, MYF6,
MYH1, MYH2, MYH7, MYL1, MYL11, MYL2, MYL3, MYLK2, MYO18B, MYOM1, MYOM2, MYOM3, MYOT, MYOZ1, MYOZ2, MYOZ3, MYPN, NAA50, NCKAP1, NDUFS1, NEB, NET1, NFE2L3, NMRK2, NPM1,
NRAP, NSUN7, NT5C1A, NUCKS1, NXN, OBSCN, PACSIN3, PAICS, PARG, PAWR, PCDH15, PDGFRA, PDLIM3, PDLIM5, PEBP4, PERM1, PFKFB1, PFKM, PGAM2, PGM1, PHC1, PHKA1, PLPP7, POLHP1, POLR3G,
POPDC3, PPDPFL, PPP1R3A, PPP1R3C, PRKAA2, PRKAG3, PRKG1, PTPN14, PYGM, QSER1, RBM24, RDH10, RERGL, RP11-447H19.3, RP11-451G4.2, RP11-766F14.2, RP3-525L6.2, RPL3L, RPL7P3, RRAD, RRAS2, RYR1, SCN4A, SEPHS1, SETD7,
SGCA, SGCD, SGCG, SHISA4, SINHCAF, SLC12A2, SLC16A1, SLC20A2, SLC38A2, SLC41A1, SLN, SMCO1, SMPX, SMTNL1, SMTNL2, SMYD1, SPATA46, SPEG, SREK1IP1, SRL, SSPN, STAC3, STYXL2, SVIL, SYNPO2,
SYPL2, TACC2, TARS1, TBX2, TCAP, TCEA3, TEAD1, TEAD2, TEAD4, TERF1, TJP1, TMEM38A, TMEM52, TMEM95, TMOD4, TNNC1, TNNC2, TNNI1, TNNI2, TNNT1, TNNT3, TPM2, TRDN, TRIM54, TRIM63,
TRIM71, TTN, TXLNB, UBFD1, UCP3, UNC45B, USO1, USP13, USP44, USP53, VCL, VGLL2, VRTN, WNT9A, XIRP2, XPO4, YAP1, YBX3, YES1, ZNF106, ZNF300P1, ZNF507, ZNF850, ZYG11B

Gene set: SIX4 human tf ARCHS4 coexpression
